Category: Trafficking: vesicle targeting/fusion: retromer
Species: Caenorhabditis elegans
Database: WormCat

Genes (5):
sand-1, vps-26, snx-1, vps-29, vps-35
